Relations of Homo sapiens RECQL5 in curated interaction databases, through Pathway Commons

RECQL5 interacts with AGRN (BioGRID) [PMID 29872149]; ALDH7A1 (IntAct/HPRD) [PMID 16169070]; ASB6 (BioGRID) [PMID 33961781]; BNIPL (BioGRID) [PMID 21988832]; BRCA1 (IntAct/BioGRID) [PMID 22990118, 29656893]; CCNF (BioGRID) [PMID 36114006]; CREB1 (IntAct/BioGRID/HPRD) [PMID 16169070]; CUL5 (IntAct/BioGRID) [PMID 21145461]; CUX1 (IntAct/BioGRID/HPRD) [PMID 16169070]; DDX23 (BioGRID) [PMID 34079125]; DDX42 (IntAct/BioGRID/HPRD) [PMID 16169070]; DHX15 (DIP) [PMID 18562274]; DHX29 (BioGRID) [PMID 22939629, 26344197]; DHX36 (BioGRID) [PMID 26344197]; DXO (IntAct/BioGRID) [PMID 26186194, 28514442, 33961781]; EEF1G (IntAct/BioGRID/HPRD) [PMID 16169070]; EIF2D (BioGRID) [PMID 26344197]; ERCC3 (DIP) [PMID 18562274]; ESR1 (IntAct/BioGRID) [PMID 31527615]; ESR2 (BioGRID) [PMID 29509190]; EZH2 (BioGRID) [PMID 36517590]; FAM168A (BioGRID) [PMID 33961781]; FANCD2 (BioGRID) [PMID 31180492]; FBLN5 (BioGRID) [PMID 33961781]; FOSL2 (IntAct/BioGRID) [PMID 26496610].
RECQL5 interacts with GTF2B (DIP) [PMID 18562274]; GTF2F2 (DIP) [PMID 18562274]; GTF2H1 (DIP) [PMID 18562274]; H2BC10 (IntAct/BioGRID) [PMID 25281560]; H2BC4 (IntAct/BioGRID) [PMID 25281560]; H2BC6 (IntAct/BioGRID) [PMID 25281560]; H2BC7 (IntAct/BioGRID) [PMID 25281560]; H2BC8 (IntAct/BioGRID) [PMID 25281560]; H3-3A (BioGRID) [PMID 36089195]; H3-3B (BioGRID) [PMID 36089195]; H3C1 (IntAct/BioGRID) [PMID 25281560, 36089195]; H3C10 (IntAct/BioGRID) [PMID 25281560, 36089195]; H3C11 (IntAct/BioGRID) [PMID 25281560, 36089195]; H3C12 (IntAct/BioGRID) [PMID 25281560, 36089195]; H3C2 (IntAct/BioGRID) [PMID 25281560, 36089195]; H3C3 (IntAct/BioGRID) [PMID 25281560, 36089195]; H3C4 (IntAct/BioGRID) [PMID 25281560, 36089195]; H3C6 (IntAct/BioGRID) [PMID 25281560, 36089195]; H3C7 (IntAct/BioGRID) [PMID 25281560, 36089195]; H3C8 (IntAct/BioGRID) [PMID 25281560, 36089195]; H4C1 (BioGRID) [PMID 30804502]; H4C11 (BioGRID) [PMID 30804502]; H4C12 (BioGRID) [PMID 30804502]; H4C13 (BioGRID) [PMID 30804502]; H4C14 (BioGRID) [PMID 30804502].
RECQL5 interacts with H4C15 (BioGRID) [PMID 30804502]; H4C16 (BioGRID) [PMID 30804502]; H4C2 (BioGRID) [PMID 30804502]; H4C3 (BioGRID) [PMID 30804502]; H4C4 (BioGRID) [PMID 30804502]; H4C5 (BioGRID) [PMID 30804502]; H4C6 (BioGRID) [PMID 30804502]; H4C8 (BioGRID) [PMID 30804502]; H4C9 (BioGRID) [PMID 30804502]; HNF4A (BIND) [PMID 14988562]; INTS1 (DIP) [PMID 18562274]; INTS10 (DIP) [PMID 18562274]; INTS12 (DIP) [PMID 18562274]; INTS2 (DIP) [PMID 18562274]; INTS6 (DIP) [PMID 18562274]; ITGB3BP (IntAct/BioGRID/HPRD) [PMID 16169070]; KIN (BioGRID) [PMID 26344197]; KLF16 (IntAct/BioGRID) [PMID 35140242]; LMO2 (IntAct/BioGRID) [PMID 28514442, 33961781]; MAPK8IP1 (IntAct/BioGRID/HPRD) [PMID 16169070]; MAX (BIND) [PMID 12808131]; MCM7 (BioGRID) [PMID 19270065]; MDC1 (BioGRID) [PMID 22990118]; MED10 (IntAct/BioGRID) [PMID 15175163, 24981860]; MED17 (DIP/BioGRID) [PMID 18562274, 24981860].
RECQL5 interacts with MED20 (BioGRID) [PMID 24981860]; MED21 (BioGRID) [PMID 24981860]; MED26 (IntAct) [PMID 15175163]; MED27 (DIP/BioGRID) [PMID 18562274, 24981860]; MED4 (BioGRID) [PMID 24981860]; MED8 (BioGRID) [PMID 24981860]; MRE11 (BioGRID) [PMID 19270065]; MTSS1 (IntAct/BioGRID/HPRD) [PMID 16169070]; MUS81 (BioGRID) [PMID 28575661]; MYC (BIND/BioGRID) [PMID 12808131, 29467282]; MYZAP (BioGRID) [PMID 24981860, 26186194, 28514442, 33961781]; NBN (BioGRID) [PMID 19270065]; NCBP2 (IntAct) [PMID 26382858]; NCL (BioGRID) [PMID 19270065]; NELFA (DIP) [PMID 18562274]; NELFB (DIP) [PMID 18562274]; NELFCD (DIP) [PMID 18562274]; NELFE (DIP) [PMID 18562274]; NIFK (BioGRID) [PMID 34079125]; NLE1 (BioGRID) [PMID 37689310]; NOP56 (BioGRID) [PMID 34079125]; NUP43 (BioGRID) [PMID 37689310]; PARD6B (IntAct/BioGRID) [PMID 26496610]; PARP1 (BioGRID) [PMID 34079125]; PCNA (IntAct/DIP/BioGRID) [PMID 18562274, 32900933].
RECQL5 interacts with PITHD1 (IntAct/BioGRID) [PMID 28514442]; PLEKHA4 (BioGRID) [PMID 31091453]; PLK1 (IntAct/BioGRID/HPRD) [PMID 16169070]; POLR1A (BioGRID) [PMID 27502483]; POLR2A (IntAct/DIP/BioGRID) [PMID 18562274, 19270065, 20705653, 21402780, 23748380, 24981860 and 2 more]; POLR2B (IntAct/DIP/BioGRID) [PMID 18562274, 19270065, 24981860, 32900933]; POLR2C (IntAct/DIP/BioGRID) [PMID 18562274, 24981860, 32900933, 34079125]; POLR2D (IntAct/DIP/BioGRID) [PMID 18562274, 24981860, 28514442, 33961781]; POLR2E (IntAct/DIP/BioGRID) [PMID 18562274, 24981860, 28514442, 33961781]; POLR2F (IntAct/BioGRID) [PMID 26496610, 33961781]; POLR2G (IntAct/DIP/BioGRID) [PMID 18562274, 24981860, 26186194, 26496610, 28514442, 33961781]; POLR2H (DIP/BioGRID) [PMID 18562274, 24981860]; POLR2I (IntAct/DIP/BioGRID) [PMID 18562274, 24981860, 32900933]; POLR2J (DIP/BioGRID) [PMID 18562274, 24981860, 33961781]; POLR2K (BioGRID) [PMID 24981860]; POLR2L (BioGRID) [PMID 24981860, 33961781]; POLR2M (IntAct/BioGRID) [PMID 24981860, 26186194, 28514442, 33961781]; PRKDC (BioGRID) [PMID 19270065]; PRMT5 (DIP) [PMID 18562274]; RAD50 (BioGRID) [PMID 19270065]; RAD51 (IntAct/DIP/BioGRID) [PMID 18562274, 20348101, 22645136]; RANBP2 (BioGRID) [PMID 32900933]; RECQL4 (BioGRID) [PMID 19270065]; RIGI (BioGRID) [PMID 32513696]; RNGTT (BioGRID) [PMID 24981860, 29395067].
RECQL5 interacts with RPAP2 (BioGRID) [PMID 24981860]; RPL31 (BioGRID) [PMID 34079125]; RPRD1A (IntAct/BioGRID) [PMID 24981860]; RPRD1B (IntAct/BioGRID) [PMID 24981860, 26186194, 28514442, 33961781]; RPRD2 (BioGRID) [PMID 24981860]; SCAF1 (BioGRID) [PMID 24981860]; SCAF4 (BioGRID) [PMID 24981860]; SLX4 (BioGRID) [PMID 37071664]; SNRNP40 (BioGRID) [PMID 37689310]; SRPK2 (BioGRID) [PMID 33961781]; STAMBP (IntAct/HPRD) [PMID 16169070]; SUPT5H (DIP/BioGRID) [PMID 18562274, 29395067]; SUPT6H (DIP/BioGRID) [PMID 18562274, 24981860]; TCEA1 (DIP) [PMID 18562274]; TERF2IP (BioGRID) [PMID 34079125]; TIMP1 (IntAct/BioGRID/HPRD) [PMID 16169070]; TOP1 (BioGRID) [PMID 32900933]; TOP3A (BioGRID/HPRD) [PMID 10710432]; TOP3B (BioGRID/HPRD) [PMID 10710432]; TP53BP1 (IntAct/BioGRID) [PMID 29656893]; TRIM28 (BioGRID) [PMID 32900933]; UBR5 (BioGRID) [PMID 19270065]; WWP1 (BioGRID) [PMID 33961781]; WWP2 (BioGRID) [PMID 25071155, 31048545, 33961781]; YAP1 (BioGRID) [PMID 30472188].
RECQL5 interacts with ZNF330 (BioGRID) [PMID 34079125]; ZRANB1 (BioGRID) [PMID 35944360].